GO term: thiol oxidase activity
Species: Caenorhabditis elegans
Database: Gene Ontology annotations
Description: Catalysis of the reaction: 2 R'C(R)SH + O2 = R'C(R)S-S(R)CR' + 2 H2O2.
Identifier: GO:0016972
Parent terms: is a disulfide oxidoreductase activity; is a oxidoreductase activity, acting on a sulfur group of donors, oxygen as acceptor
Child terms with annotated genes: flavin-dependent sulfhydryl oxidase activity (5)
Aspect: molecular function
Evidence codes: IEA electronic annotation; ISS sequence or structural similarity

Genes annotated directly (1):
- ero-1 (Endoplasmic oxidoreductin;Endoplasmic reticulum oxidoreductin-1): enables, IEA; ISS

Genes annotated directly: enables, IEA (4):
- F35G2.1 (Sulfhydryl oxidase)
- F47B7.2 (Sulfhydryl oxidase)
- F56C11.3 (Sulfhydryl oxidase)
- T10H10.2 (Sulfhydryl oxidase)
